response to oxidative stress
Homo sapiens, miEAA, miRPathDB GO Biological process mature

microRNAs (46):
hsa-miR-935, hsa-miR-138-5p, hsa-miR-223-3p, hsa-miR-143-3p, hsa-miR-29b-3p, hsa-miR-892b, hsa-miR-22-3p, hsa-miR-638, hsa-miR-101-3p, hsa-miR-141-3p, hsa-miR-34a-5p, hsa-miR-133a-3p, hsa-miR-200a-3p, hsa-miR-26b-5p, hsa-miR-451a, hsa-miR-27a-3p, hsa-miR-33a-5p, hsa-miR-29c-3p, hsa-miR-30a-5p, hsa-miR-34c-5p, hsa-miR-153-3p, hsa-miR-155-5p, hsa-miR-125b-5p, hsa-miR-203a-3p, hsa-miR-135a-5p,
hsa-miR-206, hsa-miR-26a-5p, hsa-miR-199a-3p, hsa-miR-221-3p, hsa-miR-145-5p, hsa-miR-92a-1-5p, hsa-miR-199a-5p, hsa-miR-126-3p, hsa-miR-200b-3p, hsa-miR-96-5p, hsa-miR-125a-5p, hsa-miR-494-3p, hsa-miR-200c-3p, hsa-miR-30c-5p, hsa-miR-23b-3p, hsa-miR-9-5p, hsa-miR-29a-3p, hsa-miR-210-3p, hsa-miR-378a-3p, hsa-miR-133b, hsa-miR-429
